GO term: small nuclear ribonucleoprotein complex
Species: Bos taurus
Database: Gene Ontology annotations
Description: A ribonucleoprotein complex that contains at least one RNA of the small nuclear RNA (snRNA) class and as well as its associated proteins. These are typically named after the snRNA(s) they contain, e.g. U1 snRNP, U4/U6 snRNP, or 7SK snRNP. Many, of these complexes become part of the spliceosome involved in splicing of nuclear mRNAs. Others are involved in regulation of transcription elongation or 3'-end processing of replication-dependent histone pre-mRNAs.
Identifier: GO:0030532
Synonyms: small nuclear ribonucleoprotein; snRNP
Parent terms: is a Sm-like protein family complex; is a nuclear protein-containing complex; is a ribonucleoprotein complex
Child terms with annotated genes: U7 snRNP (6); spliceosomal snRNP complex (79); 7SK snRNP (3)
Aspect: cellular component
Evidence codes: IEA electronic annotation; ISS sequence or structural similarity

Genes annotated directly (1):
- ARFGEF1 (ADP ribosylation factor guanine nucleotide exchange factor 1): part of, IEA; ISS

Genes annotated directly: part of, IEA (5):
LOC107132556, SNRNP200, SNRPA1, SNRPD2, SNRPG

Further genes annotated to more specific terms (80):
A0A3Q1LQK3, A0A3Q1M0D1, A0ABI0NQ32, AAR2, Bos taurus (cattle) U1 spliceosomal RNA (ENSBTAG00000044742.2), Bos taurus (cattle) U1 spliceosomal RNA (ENSBTAG00000045364.2), Bos taurus (cattle) U1 spliceosomal RNA (ENSBTAG00000064858.1), Bos taurus (cattle) U4 spliceosomal RNA (ENSBTAG00000043625.2), Bos taurus (cattle) U4 spliceosomal RNA (ENSBTAG00000043625.3), Bos taurus (cattle) U4 spliceosomal RNA (ENSBTAG00000044452.3), Bos taurus (cattle) U4 spliceosomal RNA (ENSBTAG00000044452.4), Bos taurus (cattle) U4 spliceosomal RNA (ENSBTAG00000044700.2), Bos taurus (cattle) U4 spliceosomal RNA (ENSBTAG00000044700.3), CD2BP2, DDX23, DDX39B, EFTUD2, F1ME11, G5E5I0, HEXIM1, HTATSF1, LARP7, LOC107131530, LOC107132243, LOC112441915,
LOC112442108, LOC112442112, LOC112442478, LOC112442676, LOC112444378, LOC112445002, LOC112447595, LOC112448176, LOC112448641, LSM10, LSM11, LSM3, LSM4, LSM5, LSM7, LSM8, LUC7L, LUC7L2, LUC7L3, MEPCE, PAAF1, PDCD7, PRPF18, PRPF3, PRPF31,
PRPF4, PRPF40A, PRPF6, RBMX2, RNPC3, SART1, SF3A1, SF3A2, SF3B1, SF3B2, SF3B3, SF3B4, SF3B5, SNRNP35, SNRNP40, SNRNP48, SNRNP70, SNRPA, SNRPB, SNRPB2, SNRPC, SNRPD1, SNRPE, SNRPF, SNRPN,
SNU13, TSSC4, TXNL4A, TXNL4B, U2SURP
